Phenotype: Joint hypermobility (part 1 of 2)
Species: Homo sapiens
Database: Human Phenotype Ontology gene annotations
Description: The capability that a joint (or a group of joints) has to move, passively and/or actively, beyond normal limits along physiological axes.
Identifier: HP:0001382
Synonyms: Double-Jointed; Extensible joints; Flexible joints; Hyperextensible joints; Increased joint mobility; Increased mobility of joints
Parent terms: is a Abnormality of joint mobility
Child terms with annotated genes: Generalized joint hypermobility (56); Ankle hypermobility (5); Small joint hypermobility (76); Large joint hypermobility (10)

Genes with this phenotype in their diseases (515):
- ABCC6: Pseudoxanthoma elasticum (ORPHA:758, occasional)
- ABL1: congenital heart defects and skeletal malformations syndrome (OMIM:617602, 3/6)
- ACAN: spondyloepimetaphyseal dysplasia, aggrecan type (OMIM:612813, 3/3); Spondyloepimetaphyseal dysplasia, aggrecan type (ORPHA:171866, very frequent)
- ACBD6: neurodevelopmental disorder with progressive movement abnormalities (OMIM:620785, 1/45)
- ADAMTS2: Dermatosparaxis Ehlers-Danlos syndrome (ORPHA:1901, very frequent); Ehlers-Danlos syndrome, dermatosparaxis type (OMIM:225410, 5/5)
- ADAMTSL2: Dermatosparaxis Ehlers-Danlos syndrome (ORPHA:1901, very frequent)
- ADGRL1: developmental delay, behavioral abnormalities, and neuropsychiatric disorders (OMIM:620065, 4/8)
- ADNP: Helsmoortel-Van der Aa syndrome (ORPHA:404448, frequent); ADNP-related multiple congenital anomalies - intellectual disability - autism spectrum disorder (OMIM:615873, 3/10)
- AEBP1: Ehlers-Danlos syndrome, classic-like, 2 (OMIM:618000, 2/2); Classical-like Ehlers-Danlos syndrome type 2 (ORPHA:536532, very frequent)
- AGA: aspartylglucosaminuria (OMIM:208400)
- AHDC1: AHDC1-related intellectual disability-obstructive sleep apnea-mild dysmorphism syndrome (ORPHA:412069, frequent); AHDC1-related intellectual disability - obstructive sleep apnea - mild dysmorphism syndrome (OMIM:615829, 17/18)
- ALDH18A1: Autosomal dominant cutis laxa (ORPHA:90348, frequent); ALDH18A1-related De Barsy syndrome (ORPHA:35664, very frequent); ALDH18A1-related de Barsy syndrome (OMIM:219150, 2/2); 1 more
- ALG14: Congenital myasthenic syndrome with glycosylation defect (ORPHA:353327, occasional)
- ALG2: congenital disorder of glycosylation, type Ii (OMIM:607906, 2/3); Congenital myasthenic syndrome with glycosylation defect (ORPHA:353327, occasional)
- AMMECR1: midface hypoplasia, hearing impairment, elliptocytosis, and nephrocalcinosis (OMIM:300990)
- ANKRD17: Chopra-Amiel-Gordon syndrome (OMIM:619504, 9/29)
- ANKRD55: Oligoarticular juvenile idiopathic arthritis (ORPHA:85410, frequent)
- ANTXR1: GAPO syndrome (OMIM:230740, 2/4); GAPO syndrome (ORPHA:2067, very frequent)
- AP1G1: Usmani-Riazuddin syndrome, autosomal recessive (OMIM:619548, 2/3)
- APC2 (APC regulator of Wnt signaling pathway 2): Sotos syndrome (ORPHA:821, frequent)
- ARCN1: short stature, rhizomelic, with microcephaly, micrognathia, and developmental delay (OMIM:617164, 3/4)
- ARF1: Periventricular nodular heterotopia (ORPHA:98892, frequent)
- ARFGEF2: Periventricular nodular heterotopia (ORPHA:98892, frequent)
- ARID1A (AT-rich interaction domain 1A): Coffin-Siris syndrome (ORPHA:1465, frequent)
- ARID1B: Coffin-Siris syndrome 1 (OMIM:135900); Coffin-Siris syndrome (ORPHA:1465, frequent)
- ARID2: Coffin-Siris syndrome (ORPHA:1465, frequent)
- ARL6: Bardet-Biedl syndrome (ORPHA:110, occasional)
- ARVCF: 22q11.2 deletion syndrome (ORPHA:567, occasional)
- ASPH: facial dysmorphism-lens dislocation-anterior segment abnormalities-spontaneous filtering blebs syndrome (OMIM:601552, 1/2)
- ATN1: congenital hypotonia, epilepsy, developmental delay, and digital anomalies (OMIM:618494)
- ATP6AP1: immunodeficiency 47 (OMIM:300972, 1/1)
- ATP6V0A2: wrinkly skin syndrome (OMIM:278250); autosomal recessive cutis laxa type 2A (OMIM:219200, 11/12)
- ATP6V1B2: Zimmermann-Laband syndrome (ORPHA:3473, frequent)
- ATP6V1E1: autosomal recessive cutis laxa type 2C (OMIM:617402)
- ATP7A: occipital horn syndrome (OMIM:304150); Menkes disease (ORPHA:565, very frequent); Menkes disease (OMIM:309400); 1 more
- ATP7B: Wilson disease (OMIM:277900)
- ATR: Seckel syndrome (ORPHA:808, frequent)
- ATRIP: Seckel syndrome (ORPHA:808, frequent)
- B3GALT6 (beta-1,3-galactosyltransferase 6): spondyloepimetaphyseal dysplasia with joint laxity, type 1, with or without fractures (OMIM:271640); B3GALT6-related spondylodysplastic Ehlers-Danlos syndrome (ORPHA:536467, very frequent); Ehlers-Danlos syndrome, spondylodysplastic type, 2 (OMIM:615349, 10/10)
- B3GAT3 (beta-1,3-glucuronyltransferase 3): Larsen-like syndrome, B3GAT3 type (OMIM:245600, 10/18)
- B3GLCT: Peters plus syndrome (OMIM:261540)
- B4GALT7: Ehlers-Danlos syndrome, spondylodysplastic type, 1 (OMIM:130070); B4GALT7-related spondylodysplastic Ehlers-Danlos syndrome (ORPHA:75496, occasional)
- BAZ1B: Williams syndrome (ORPHA:904, occasional)
- BBIP1: Bardet-Biedl syndrome (ORPHA:110, occasional)
- BBS1 (Bardet-Biedl syndrome 1): Bardet-Biedl syndrome (ORPHA:110, occasional)
- BBS10: Bardet-Biedl syndrome (ORPHA:110, occasional)
- BBS12: Bardet-Biedl syndrome (ORPHA:110, occasional)
- BBS2: Bardet-Biedl syndrome (ORPHA:110, occasional)
- BBS4: Bardet-Biedl syndrome (ORPHA:110, occasional)
- BBS5: Bardet-Biedl syndrome (ORPHA:110, occasional)
- BBS7: Bardet-Biedl syndrome (ORPHA:110, occasional)
- BBS9: Bardet-Biedl syndrome (ORPHA:110, occasional)
- BCL11A: Dias-Logan syndrome (OMIM:617101, 7/8)
- BCR: Distal 22q11.2 microdeletion syndrome (ORPHA:261330, occasional)
- BGN: Meester-Loeys syndrome (OMIM:300989, 8/10); X-linked spondyloepimetaphyseal dysplasia (OMIM:300106, 5/9)
- BICRA: Coffin-Siris syndrome 12 (OMIM:619325, 3/12)
- BMP1: osteogenesis imperfecta type 13 (OMIM:614856, 2/2)
- BRAF: Noonan syndrome 7 (OMIM:613706, 3/5); Noonan syndrome (ORPHA:648, very frequent)
- BUD23: Williams syndrome (ORPHA:904, occasional)
- C1R: Periodontal Ehlers-Danlos syndrome (ORPHA:75392, frequent); Ehlers-Danlos syndrome, periodontal type 1 (OMIM:130080, 11/24)
- C1S: Periodontal Ehlers-Danlos syndrome (ORPHA:75392, frequent); Ehlers-Danlos syndrome, periodontal type 2 (OMIM:617174, 38/56)
- CAMK2A: intellectual developmental disorder, autosomal dominant 53 (OMIM:617798, 2/14)
- CANT1: Desbuquois dysplasia 1 (OMIM:251450, 7/7); Desbuquois syndrome (ORPHA:1425, very frequent)
- CBL: Noonan syndrome (ORPHA:648, very frequent); CBL-related disorder (OMIM:613563, 20/20)
- CCDC47: trichohepatoneurodevelopmental syndrome (OMIM:618268)
- CCDC8: 3M syndrome (ORPHA:2616, frequent); 3M syndrome 3 (OMIM:614205, 1/6)
- CCNQ: syndactyly-telecanthus-anogenital and renal malformations syndrome (OMIM:300707, 1/1)
- CD247: Oligoarticular juvenile idiopathic arthritis (ORPHA:85410, frequent)
- CDC42BPB: Chilton-Okur-Chung neurodevelopmental syndrome (OMIM:619841, 2/14)
- CDC45: Meier-Gorlin syndrome 7 (OMIM:617063, 1/15); Ear-patella-short stature syndrome (ORPHA:2554, very frequent)
- CDC6: Ear-patella-short stature syndrome (ORPHA:2554, very frequent)
- CDK10: Al Kaissi syndrome (OMIM:617694, 2/2)
- CDK13: congenital heart defects, dysmorphic facial features, and intellectual developmental disorder (OMIM:617360, 3/7)
- CDT1: Ear-patella-short stature syndrome (ORPHA:2554, very frequent)
- CENPE: Seckel syndrome (ORPHA:808, frequent)
- CEP104: autosomal recessive intellectual developmental disorder 77 (OMIM:619988, 1/4)
- CEP152: Seckel syndrome (ORPHA:808, frequent)
- CEP19: Bardet-Biedl syndrome (ORPHA:110, occasional)
- CEP290: Bardet-Biedl syndrome (ORPHA:110, occasional)
- CEP295: Seckel syndrome (ORPHA:808, frequent)
- CEP63: Seckel syndrome (ORPHA:808, frequent)
- CFAP418: Bardet-Biedl syndrome (ORPHA:110, occasional)
- CHAMP1: neurodevelopmental disorder with hypotonia, impaired language, and dysmorphic features (OMIM:616579, 3/7)
- CHD3: Snijders Blok-Campeau syndrome (OMIM:618205, 12/30)
- CHST14 (carbohydrate sulfotransferase 14): Ehlers-Danlos syndrome, musculocontractural type 1 (OMIM:601776)
- CHST3: Larsen-like syndrome, B3GAT3 type (OMIM:245600, 10/18)
- CILK1: Cranioectodermal dysplasia 6 (OMIM:621337, 5/5)
- CLIP2: Williams syndrome (ORPHA:904, occasional)
- COL11A1: Stickler syndrome type 2 (OMIM:604841, 9/32)
- COL12A1: Ullrich congenital muscular dystrophy 2 (OMIM:616470, 3/3); Bethlem muscular dystrophy (ORPHA:610, occasional); Myopathic Ehlers-Danlos syndrome (ORPHA:536516, very frequent)
- COL18A1: Knobloch syndrome (ORPHA:1571, occasional); Knobloch syndrome 1 (OMIM:267750, 5/36)
- COL1A1: Ehlers-Danlos syndrome, arthrochalasia type (OMIM:130060, 1/1); combined osteogenesis imperfecta and Ehlers-Danlos syndrome 1 (OMIM:619115, 17/17); osteogenesis imperfecta type 1 (OMIM:166200); 1 more
- COL1A2: Ehlers-Danlos syndrome, cardiac valvular type (OMIM:225320); combined osteogenesis imperfecta and Ehlers-Danlos syndrome 2 (OMIM:619120, 5/5); Cardiac-valvular Ehlers-Danlos syndrome (ORPHA:230851, very frequent); 1 more
- COL2A1: Stickler syndrome type 1 (ORPHA:90653, frequent); Stickler syndrome type 1 (OMIM:108300, 13/25)
- COL3A1: Vascular Ehlers-Danlos syndrome (ORPHA:286, frequent); polymicrogyria with or without vascular-type Ehlers-Danlos syndrome (OMIM:618343, 1/1); autosomal dominant Ehlers-Danlos syndrome, vascular type (OMIM:130050, 1/1); 1 more
- COL5A1: Multifocal Fibromuscular Dysplasia (OMIM:619329, 3/6); Ehlers-Danlos syndrome, classic type, 1 (OMIM:130000)
- COL5A2: Ehlers-Danlos syndrome, classic type, 2 (OMIM:130010, 14/14)
- COL6A1: Ullrich congenital muscular dystrophy 1A (OMIM:254090, 12/12); Bethlem muscular dystrophy (ORPHA:610, occasional)
- COL6A2: Bethlem muscular dystrophy (ORPHA:610, occasional)
- COL6A3: Bethlem muscular dystrophy (ORPHA:610, occasional)
- COL9A1 (collagen type IX alpha 1 chain): Autosomal recessive Stickler syndrome (ORPHA:250984, frequent)
- COL9A2 (collagen type IX alpha 2 chain): Autosomal recessive Stickler syndrome (ORPHA:250984, frequent)
- COL9A3: Autosomal recessive Stickler syndrome (ORPHA:250984, frequent)
- COLEC11: 3MC syndrome 2 (OMIM:265050)
- COMP: pseudoachondroplasia (OMIM:177170); Pseudoachondroplasia (ORPHA:750, very frequent)
- COMT: 22q11.2 deletion syndrome (ORPHA:567, occasional)
- CPAP: Seckel syndrome (ORPHA:808, frequent)
- CREB3L1 (cAMP responsive element binding protein 3 like 1): osteogenesis imperfecta type 16 (OMIM:616229, 1/1)
- CREBBP: Menke-Hennekam syndrome 1 (OMIM:618332, 4/24); Rubinstein-Taybi syndrome due to 16p13.3 microdeletion (ORPHA:353281, occasional); Rubinstein-Taybi syndrome due to CREBBP mutations (OMIM:180849, 20/20); 1 more
- CRKL: Distal 22q11.2 microdeletion syndrome (ORPHA:261330, occasional)
- CRTAP: Cole-Carpenter syndrome (ORPHA:2050, occasional)
- CSGALNACT1: skeletal dysplasia, mild, with joint laxity and advanced bone age (OMIM:618870, 2/3); Desbuquois syndrome (ORPHA:1425, very frequent)
- CSNK2A1: Okur-Chung neurodevelopmental syndrome (OMIM:617062, 1/5)
- CTCF: CTCF-related neurodevelopmental disorder (OMIM:615502, 2/46)
- CTNND2: Monosomy 5p syndrome (ORPHA:281, occasional)
- CTSK: Pycnodysostosis (ORPHA:763, very rare)
- CUL4B: X-linked intellectual disability, Cabezas type (ORPHA:85293, occasional); intellectual developmental disorder, X-linked, syndromic, Cabezas type (OMIM:300354)
- CUL7: 3M syndrome (ORPHA:2616, frequent); 3M syndrome 1 (OMIM:273750, 10/11)
- DBH: orthostatic hypotension 1 (OMIM:223360, 3/6)
- DCHS1: van Maldergem syndrome 1 (OMIM:601390)
- DCPS: Al-Raqad syndrome (OMIM:616459, 3/3)
- DDB1: White-Kernohan syndrome (OMIM:619426, 4/8)
- DDRGK1: spondyloepimetaphyseal dysplasia, Shohat type (OMIM:602557); Spondyloepimetaphyseal dysplasia, Shohat type (ORPHA:93352, occasional)
- DDX3X: X-linked intellectual disability-hypotonia-movement disorder syndrome (ORPHA:457260, occasional)
- DEAF1: intellectual disability, autosomal dominant 24 (OMIM:615828, 2/4)
- DHX30: neurodevelopmental disorder with severe motor impairment and absent language (OMIM:617804, 6/12)
- DLG4: intellectual developmental disorder 62 (OMIM:618793, 1/3)
- DLK1: Temple syndrome due to paternal 14q32.2 hypomethylation (ORPHA:254531, very frequent); Kagami-Ogata syndrome due to maternal 14q32.2 microdeletion (ORPHA:254528, frequent); Temple syndrome due to maternal uniparental disomy of chromosome 14 (ORPHA:96184, frequent)
- DNA2: Seckel syndrome (ORPHA:808, frequent)
- DNAJC21: bone marrow failure syndrome 3 (OMIM:617052)
- DNAJC30: Williams syndrome (ORPHA:904, occasional)
- DNM1L: encephalopathy, lethal, due to defective mitochondrial peroxisomal fission 1 (OMIM:614388, 1/1)
- DNMT3A: Tatton-Brown-Rahman syndrome (ORPHA:404443, occasional)
- DPAGT1 (dolichyl-phosphate N-acetylglucosaminephosphotransferase 1): Congenital myasthenic syndrome with glycosylation defect (ORPHA:353327, occasional)
- DPF2 (double PHD fingers 2): Coffin-Siris syndrome (ORPHA:1465, frequent)
- DPYD: 1p21.3 microdeletion syndrome (ORPHA:293948, occasional)
- DPYSL5: Ritscher-Schinzel syndrome 4 (OMIM:619435, 1/8)
- DSE: Ehlers-Danlos syndrome, musculocontractural type 2 (OMIM:615539, 1/1)
- EED: Cohen-Gibson syndrome (OMIM:617561)
- EEFSEC: neurodevelopmental disorder with progressive spasticity and brain abnormalities (OMIM:621102, 1/9)
- EFEMP1: cutis laxa, autosomal recessive, type 1d (OMIM:620780, 4/4)
- EFEMP2 (EGF-like fibulin extracellular matrix protein 2): Autosomal recessive cutis laxa type 1 (ORPHA:90349, frequent); cutis laxa, autosomal recessive, type 1B (OMIM:614437, 1/3)
- EFNB1: Craniofrontonasal dysplasia (ORPHA:1520, frequent); craniofrontonasal syndrome (OMIM:304110)
- EHMT1: Kleefstra syndrome 1 (OMIM:610253, 30/125)
- EIF4H: Williams syndrome (ORPHA:904, occasional)
- EIF5A: Faundes-Banka syndrome (OMIM:619376, 3/6)
- ELFN1: Dursun-Ozgul neurodevelopmental syndrome (OMIM:621344, 3/3)
- ELN: Autosomal dominant cutis laxa (ORPHA:90348, frequent); Williams syndrome (ORPHA:904, occasional); Williams-Beuren syndrome (OMIM:194050, frequent)
- EMILIN1: neuronopathy, distal hereditary motor, autosomal dominant 10 (OMIM:620080, 1/3)
- EN1: ENDOVE SYNDROME, LIMB-BRAIN TYPE (OMIM:619218, 1/1)
- ENPP1: Pseudoxanthoma elasticum (ORPHA:758, occasional)
- EP300: Menke-Hennekam Syndrome 2 (OMIM:618333, 1/2); Rubinstein-Taybi syndrome due to EP300 haploinsufficiency (ORPHA:353284, occasional); Rubinstein-Taybi syndrome due to CREBBP mutations (OMIM:180849, 20/20)
- ERMARD: 6q terminal deletion syndrome (ORPHA:75857, frequent); Periventricular nodular heterotopia (ORPHA:98892, frequent)
- EXOC6B: spondyloepimetaphyseal dysplasia with joint laxity, type 3 (OMIM:618395, 2/2)
- EXT1: Trichorhinophalangeal syndrome type 2 (ORPHA:502, frequent)
- EZH2: Weaver syndrome (ORPHA:3447, occasional)
- FARSA: Rajab interstitial lung disease with brain calcifications 2 (OMIM:619013, 1/1)
- FARSB: Rajab interstitial lung disease with brain calcifications 1 (OMIM:613658, 1/1)
- FAT4: van Maldergem syndrome 2 (OMIM:615546)
- FBLN5: Autosomal dominant cutis laxa (ORPHA:90348, frequent); Autosomal recessive cutis laxa type 1 (ORPHA:90349, frequent); macular degeneration, age-related, 3 (OMIM:608895, 2/18); 1 more
- FBN1: Neonatal Marfan syndrome (ORPHA:284979, frequent); Shprintzen-Goldberg syndrome (ORPHA:2462, frequent); ectopia lentis 1, isolated, autosomal dominant (OMIM:129600, 7/37); 1 more
- FBXL3: intellectual disability, short stature, facial anomalies, and joint dislocations (OMIM:606220, 2/8)
- FBXO11: intellectual developmental disorder with dysmorphic facies and behavioral abnormalities (OMIM:618089, 3/20)
- FBXO22: Tayoun-Maawali syndrome (OMIM:621184, 4/15)
- FERRY3: intellectual developmental disorder, autosomal recessive 66 (OMIM:618221, 3/10)
- FGD1: Aarskog-Scott syndrome (ORPHA:915, frequent); Aarskog-Scott syndrome, X-linked (OMIM:305400, 1/1)
- FGFR3: Hypochondroplasia (ORPHA:429, frequent); Thanatophoric dysplasia type 2 (ORPHA:93274, very frequent)
- FILIP1: neuromuscular disorder, congenital, with dysmorphic facies (OMIM:620775, 1/5)
- FKBP10: osteogenesis imperfecta type 11 (OMIM:610968, 3/3); Bruck syndrome 1 (OMIM:259450)
- FKBP14: Kyphoscoliotic Ehlers-Danlos syndrome due to FKBP22 deficiency (ORPHA:300179, very frequent)
- FKBP6: Williams syndrome (ORPHA:904, occasional)
- FLNA: X-linked Ehlers-Danlos syndrome (ORPHA:75497, very frequent); FLNA-related X-linked myxomatous valvular dysplasia (ORPHA:555877, occasional); cardiac valvular dysplasia, X-linked (OMIM:314400, very rare); 2 more
- FLNB: Larsen syndrome (ORPHA:503, very frequent); Larsen syndrome (OMIM:150250)
- FMR1: fragile X syndrome (OMIM:300624); Fragile X syndrome (ORPHA:908, very frequent)
- FOCAD: liver disease, severe congenital (OMIM:619991, 3/14)
- GALNS: mucopolysaccharidosis type 4A (OMIM:253000)
- GAN: Giant axonal neuropathy (ORPHA:643, very frequent)
- GATAD2B: Severe intellectual disability-poor language-strabismus-grimacing face-long fingers syndrome (ORPHA:363686, occasional)
- GDF11: vertebral hypersegmentation and orofacial anomalies (OMIM:619122, 1/6)
- GDF5: Angel-shaped phalango-epiphyseal dysplasia (ORPHA:63442, occasional)
- GFPT1: Congenital myasthenic syndrome with glycosylation defect (ORPHA:353327, occasional)
- GINS3: Meier-Gorlin syndrome 9 (OMIM:621512, 1/1)
- GJA5: chromosome 1q21.1 deletion syndrome (OMIM:612474, 5/42)
- GJA8: chromosome 1q21.1 deletion syndrome (OMIM:612474, 5/42)
- GLB1: mucopolysaccharidosis type 4B (OMIM:253010)
- GMNN: Ear-patella-short stature syndrome (ORPHA:2554, very frequent)
- GMPPB (GDP-mannose pyrophosphorylase B): Congenital myasthenic syndrome with glycosylation defect (ORPHA:353327, occasional)
- GNB1 (G protein subunit beta 1): intellectual developmental disorder, autosomal dominant 42 (OMIM:616973, 1/13)
- GNB2: neurodevelopmental disorder with hypotonia and dysmorphic facies (OMIM:619503, 1/12)
- GNE: Sialuria (ORPHA:3166, very frequent)
- GORAB: Geroderma osteodysplastica (ORPHA:2078, very frequent)
- GP1BB: 22q11.2 deletion syndrome (ORPHA:567, occasional)
- GPC4: Keipert syndrome (OMIM:301026, 2/10)
- GRIA3: X-linked intellectual disability due to GRIA3 mutations (ORPHA:364028, occasional)
- GTF2I: Williams syndrome (ORPHA:904, occasional)
- GTF2IRD1: Williams syndrome (ORPHA:904, occasional)
- GTF2IRD2: Williams syndrome (ORPHA:904, occasional)
- GTPBP2: Jaberi-Elahi syndrome (OMIM:617988, 1/1)
- GZF1: joint laxity, short stature, and myopia (OMIM:617662, 5/5)
- H3-3A (H3.3 histone A): Bryant-Li-Bhoj neurodevelopmental syndrome 1 (OMIM:619720, 6/33)
- H4C5: Tessadori-Van Haaften neurodevelopmental syndrome 3 (OMIM:619950, 1/17)
- H4C9: Tessadori-Van Haaften neurodevelopmental syndrome 4 (OMIM:619951, 1/3)
- HDAC4: 2q37 microdeletion syndrome (ORPHA:1001, frequent)
- HEPHL1: pili torti-developmental delay-neurological abnormalities syndrome (OMIM:261990, 1/1)
- HERC1: macrocephaly, dysmorphic facies, and psychomotor retardation (OMIM:617011, 2/2); Megalencephaly-severe kyphoscoliosis-overgrowth syndrome (ORPHA:457359, occasional)
- HIRA: 22q11.2 deletion syndrome (ORPHA:567, occasional)
- HNF1B: HNF1B-related autosomal dominant tubulointerstitial kidney disease (ORPHA:93111, occasional)
- HNRNPH1: neurodevelopmental disorder with craniofacial dysmorphism and skeletal defects (OMIM:620083, 3/7)
- HNRNPH2: intellectual developmental disorder, X-linked, syndromic, Bain type (OMIM:300986, 1/6)
- HNRNPK: Neurodevelopmental disorder-craniofacial dysmorphism-cardiac defect-skeletal anomalies syndrome due to a point mutation (ORPHA:453504, occasional); Neurodevelopmental disorder-craniofacial dysmorphism-cardiac defect-skeletal anomalies syndrome due to 9q21.3 microdeletion (ORPHA:352665, occasional)
- HOXD13: Brachydactyly type E (ORPHA:93387, frequent)
- HRAS: Costello syndrome (ORPHA:3071, frequent)
- HYMAI (hydatidiform mole associated and imprinted): Paternal uniparental disomy of chromosome 6 syndrome (ORPHA:96191, occasional)
- IARS1: Growth delay-intellectual disability-hepatopathy syndrome (ORPHA:541423, occasional); growth retardation, intellectual developmental disorder, hypotonia, and hepatopathy (OMIM:617093, 1/1)
- IARS2: cataract-growth hormone deficiency-sensory neuropathy-sensorineural hearing loss-skeletal dysplasia syndrome (OMIM:616007, 1/1)
- IFITM5: osteogenesis imperfecta type 5 (OMIM:610967, occasional)
- IFT122: Cranioectodermal dysplasia (ORPHA:1515, frequent); cranioectodermal dysplasia 1 (OMIM:218330)
- IFT140: Cranioectodermal dysplasia 5 (OMIM:621180, 3/3)
- IFT172: Bardet-Biedl syndrome (ORPHA:110, occasional)
- IFT27: Bardet-Biedl syndrome (ORPHA:110, occasional)
- IFT43: Cranioectodermal dysplasia (ORPHA:1515, frequent); cranioectodermal dysplasia 3 (OMIM:614099)
- IFT52: Cranioectodermal dysplasia (ORPHA:1515, frequent)
- IFT56: biliary, renal, neurologic, and skeletal syndrome (OMIM:619534, 1/1)
- IFT74: Bardet-Biedl syndrome (ORPHA:110, occasional)
- IL1RAPL1: intellectual developmental disorder, X-linked 21 (OMIM:300143, 5/5)
- IL2RA: Oligoarticular juvenile idiopathic arthritis (ORPHA:85410, frequent)
- IL2RB (interleukin 2 receptor subunit beta): Oligoarticular juvenile idiopathic arthritis (ORPHA:85410, frequent)
- IL6ST: hyper-IgE recurrent infection syndrome 4A, autosomal dominant (OMIM:619752, 7/11)
- IPO8 (importin 8): VISS syndrome (OMIM:619472, 26/37); Loeys-Dietz syndrome (ORPHA:60030, frequent)
- ITPR3: immunodeficiency 133 (OMIM:621254, 1/4)
- JARID2: developmental delay with variable intellectual disability and dysmorphic facies (OMIM:620098, 2/16)
- JMJD1C (jumonji domain containing 1C): 22q11.2 deletion syndrome (ORPHA:567, occasional)
- KANSL1: Koolen-de Vries syndrome (OMIM:610443, frequent)
- KAT6B: Blepharophimosis-intellectual disability syndrome, SBBYS type (ORPHA:3047, frequent)
- KCNH1: Zimmermann-Laband syndrome (ORPHA:3473, frequent)
- KCNJ2: Andersen-Tawil syndrome (OMIM:170390); Andersen-Tawil syndrome (ORPHA:37553, occasional)
- KCNJ5: Andersen-Tawil syndrome (ORPHA:37553, occasional)
- KCNK3: developmental delay with sleep apnea (OMIM:621402, 1/1)
- KCNN3: Zimmermann-Laband syndrome (ORPHA:3473, frequent)
- KDELR2: osteogenesis imperfecta, type 21 (OMIM:619131, 3/3)
- KDM1A (lysine demethylase 1A): palatal anomalies-widely spaced teeth-facial dysmorphism-developmental delay syndrome (OMIM:616728, 2/3)
- KDM3B (lysine demethylase 3B): Diets-Jongmans syndrome (OMIM:618846, 5/16)
- KDM6A (lysine demethylase 6A): Kabuki syndrome 2 (OMIM:300867, 2/4); Kabuki syndrome 1 (OMIM:147920, 5/19); Kabuki syndrome (ORPHA:2322, frequent)
- KDM6B: neurodevelopmental disorder with coarse facies and mild distal skeletal abnormalities (OMIM:618505, 25/62)
- KIF22: spondyloepimetaphyseal dysplasia with multiple dislocations (OMIM:603546); Spondyloepimetaphyseal dysplasia with joint laxity, leptodactylic type (ORPHA:93360, very frequent)
- KMT2A: Wiedemann-Steiner syndrome (OMIM:605130, 1/5)
- KMT2D: Kabuki syndrome 1 (OMIM:147920, 5/19); Kabuki syndrome (ORPHA:2322, frequent)
- KRAS: Noonan syndrome (ORPHA:648, very frequent)
- LBR: regressive spondylometaphyseal dysplasia (OMIM:618019, 1/2)
- LIMK1: Williams syndrome (ORPHA:904, occasional)
- LMNA: Congenital muscular dystrophy due to LMNA mutation (ORPHA:157973, occasional)
- LMNB2: microcephaly 27, primary, autosomal dominant (OMIM:619180, 1/5)
- LONP1: CODAS syndrome (ORPHA:1458, frequent)
- LOX: aortic aneurysm, familial thoracic 10 (OMIM:617168, 3/20)
- LOXL3: Autosomal recessive Stickler syndrome (ORPHA:250984, frequent)
- LRP5: osteoporosis-pseudoglioma syndrome (OMIM:259770, 1/4); Osteoporosis-pseudoglioma syndrome (ORPHA:2788, frequent)
- LRRC7: autosomal dominant intellectual developmental disorder 77 (OMIM:621415, 1/1)
- LTBP1: Autosomal recessive cutis laxa type 1 (ORPHA:90349, frequent); cutis laxa, autosomal recessive, type 2E (OMIM:619451, 4/8)
- LTBP4: cutis laxa with severe pulmonary, gastrointestinal and urinary anomalies (OMIM:613177, 4/4)
- LZTFL1: Bardet-Biedl syndrome (ORPHA:110, occasional)
- LZTR1: Noonan syndrome (ORPHA:648, very frequent)
- MAMLD1: X-linked myotubular myopathy-abnormal genitalia syndrome (ORPHA:456328, occasional)
- MAN1B1: MAN1B1-CDG (ORPHA:397941, occasional); Rafiq syndrome (OMIM:614202, 7/19)
- MAN2B1: Alpha-mannosidosis, infantile form (ORPHA:309282, occasional)
- MAP1B: Periventricular nodular heterotopia (ORPHA:98892, frequent)
- MAP2K2: cardiofaciocutaneous syndrome 4 (OMIM:615280, 1/3)
- MAP3K20: myopathy, centronuclear, 6, with fiber-type disproportion (OMIM:617760, 3/5)
- MAP3K7: cardiospondylocarpofacial syndrome (OMIM:157800, 6/6)
- MAPK1: Distal 22q11.2 microdeletion syndrome (ORPHA:261330, occasional); Noonan syndrome 13 (OMIM:619087, 1/7)
- MARK2: autosomal dominant intellectual developmental disorder 76 (OMIM:621285, 2/26)
- MARS1: trichothiodystrophy 9, nonphotosensitive (OMIM:619692, 1/1)
- MAU2: Cornelia de Lange syndrome 7 (OMIM:621570, 3/12)
- MED12: Lujan-Fryns syndrome (ORPHA:776, frequent); intellectual developmental disorder, X-linked, syndromic, Lujan-Fryns type (OMIM:309520); blepharophimosis - intellectual disability syndrome, MKB type (OMIM:300895, 5/5)
- MEG3: Temple syndrome due to paternal 14q32.2 hypomethylation (ORPHA:254531, very frequent); Kagami-Ogata syndrome due to maternal 14q32.2 microdeletion (ORPHA:254528, frequent); Temple syndrome due to maternal uniparental disomy of chromosome 14 (ORPHA:96184, frequent)
- METTL27: Williams syndrome (ORPHA:904, occasional)
- MICU1: proximal myopathy with extrapyramidal signs (OMIM:615673, 1/13)
- MKKS (MKKS centrosomal shuttling protein): Bardet-Biedl syndrome (ORPHA:110, occasional)
- MKS1: Bardet-Biedl syndrome (ORPHA:110, occasional); Joubert syndrome 28 (OMIM:617121, 1/2)
